Organism: Mus musculus
Source: Alliance of Genome Resources curated wild-type expression (part 2 of 3)
Aspect: anatomical structure

Genes expressed here, continued:
- Hmx2 (H6 homeobox 2): (TS17, RNA in situ) PMID:11091080; (TS19, RNA in situ) PMID:20059953
- Hmx3: (TS17, RNA in situ) PMID:11091080
- Hnf1b: (TS14, RNA in situ) PMID:1685890; (TS13, knock-in reporter) PMID:10518496; 2 more
- Hnrnpab: (TS19, RNA in situ) PMID:20059953
- Hnrnpd: (TS17, RNA in situ) PMID:11103939
- Hoxa1: (TS14, RNA in situ) PMID:21940751; (TS14, RNA in situ) PMID:1673098; 2 more
- Hoxa10 (homeobox A10): (TS17, RNA in situ) PMID:27453501
- Hoxa11: (TS15, knock-in reporter) PMID:18942146; (TS17, knock-in reporter) PMID:18942146
- Hoxa2: (TS19, RNA in situ) PMID:26303204; (TS17, RNA in situ) PMID:26303204; 1 more
- Hoxa3: (TS19, RNA in situ) PMID:19254709; (TS17, RNA in situ) PMID:7635047; 5 more
- Hoxa4: (TS19, RNA in situ) PMID:19254709; (TS16, RNA in situ) PMID:2576648
- Hoxa5: (TS19, RNA in situ) PMID:24525295; (TS19, RNA in situ) PMID:2575552; 8 more
- Hoxa6 (homeobox A6): (TS15, RNA in situ) PMID:20059953; (TS19, RNA in situ) PMID:24525295; 4 more
- Hoxa7: (TS19, RNA in situ) PMID:20059953; (TS19, RNA in situ) PMID:2575552; 3 more
- Hoxa9: (TS17, RNA in situ) PMID:24525295; (TS17, RNA in situ) PMID:20059953; 5 more
- Hoxb1: (TS13, RNA in situ) PMID:9671595; (TS13, RNA in situ) PMID:1983472; 4 more
- Hoxb2: (TS17, RNA in situ) PMID:36041259; (TS13, RNA in situ) PMID:7903221; 2 more
- Hoxb3: (TS15, RNA in situ) PMID:11290297; (TS15, RNA in situ) PMID:1688181; 7 more
- Hoxb4: (TS17, RNA in situ) PMID:1685115; (TS17, RNA in situ) PMID:12736215; 4 more
- Hoxb5: (TS12, immunohistochemistry) PMID:1353982; (TS14, immunohistochemistry) PMID:1353982; 13 more
- Hoxb6: (TS17, RNA in situ) PMID:15053971; (TS17, RNA in situ) PMID:1685115; 13 more
- Hoxb7: (TS15, RNA in situ) PMID:1983116; (TS15, RNA in situ) PMID:20059953; 7 more
- Hoxb8: (TS13, RNA in situ) PMID:7915198; (TS19, RNA in situ) PMID:20059953; 12 more
- Hoxb9: (TS17, RNA in situ) PMID:1685115; (TS17, RNA in situ) PMID:24525295; 11 more
- Hoxc10: (TS15, RNA in situ) PMID:1353983; (TS15, RNA in situ) PMID:20059953; 4 more
- Hoxc11: (TS19, RNA in situ) PMID:9510030; (TS17, RNA in situ) PMID:9510030
- Hoxc4: (TS17, RNA in situ) PMID:20059953; (TS19, RNA in situ) PMID:20059953
- Hoxc5: (TS15, RNA in situ) PMID:20059953
- Hoxc6: (TS19, RNA in situ) PMID:20059953; (TS17, RNA in situ) PMID:11335109; 5 more
- Hoxc8: (TS13, immunohistochemistry) PMID:8575334; (TS13, immunohistochemistry) PMID:9482889; 16 more
- Hoxc9: (TS14, RNA in situ) PMID:9716520; (TS17, RNA in situ) PMID:20059953; 7 more
- Hoxd10: (TS19, RNA in situ) PMID:19254709; (TS19, RNA in situ) PMID:20059953; 3 more
- Hoxd11: (TS16, RNA in situ) PMID:1676674; (TS17, RNA in situ) PMID:27453501; 2 more
- Hoxd12 (homeobox D12): (TS16, RNA in situ) PMID:1676674; (TS15, RNA in situ) PMID:20059953
- Hoxd13: (TS17, RNA in situ) PMID:27453501
- Hoxd3: (TS15, RNA in situ) PMID:7910549; (TS15, RNA in situ) PMID:7710686
- Hoxd4: (TS13, RNA in situ) PMID:9360992; (TS19, RNA in situ) PMID:20059953; 11 more
- Hoxd9: (TS13, RNA in situ) PMID:2569970; (TS16, RNA in situ) PMID:1676674; 2 more
- Hs6st1: (TS19, RNA in situ) PMID:15499561; (TS15, RNA in situ) PMID:15499561
- Hsd17b12 (hydroxysteroid (17-beta) dehydrogenase 12): (TS15, knock-in reporter) PMID:20130115; (TS13, knock-in reporter) PMID:20130115
- Hsd17b7: (TS19, RNA in situ) PMID:12829805
- Hsf2: (TS15, RNA in situ) PMID:9122205
- Hsp90b1: (TS15, immunohistochemistry) PMID:9363855
- Hspa5: (TS15, immunohistochemistry) PMID:10926097
- Hspg2: (TS16, immunohistochemistry) PMID:8951060; (TS19, immunohistochemistry) PMID:8951060; 1 more
- Hsph1: (TS15, immunohistochemistry) PMID:10378145
- Htr2b: (TS15, immunohistochemistry) PMID:9165122; (TS13, RNA in situ) PMID:7920184; 3 more
- Id1: (TS15, RNA in situ) PMID:8989524; (TS17, immunohistochemistry) PMID:15469980; 1 more
- Id2: (TS16, immunohistochemistry) PMID:15469980; (TS17, immunohistochemistry) PMID:15469980; 1 more
- Id3 (inhibitor of DNA binding 3): (TS15, RNA in situ) PMID:8989524; (TS15, RNA in situ) PMID:20059953; 5 more
- Ifitm1: (TS13, knock-in reporter) PMID:23115618; (TS19, knock-in reporter) PMID:23115618; 2 more
- Ift38: (TS12, immunohistochemistry) PMID:23742838
- Ift46 (intraflagellar transport 46): (TS17, RNA in situ) PMID:25722189
- Ift88: (TS17, immunohistochemistry) PMID:32129762; (TS17, immunohistochemistry) PMID:20159594
- Igdcc3: (TS19, RNA in situ) PMID:9507132; (TS15, RNA in situ) PMID:9507132
- Igf2bp1: (TS19, immunohistochemistry) PMID:28073938
- Igsf8: (TS17, RNA in situ) PMID:12595239; (TS15, RNA in situ) PMID:12595239
- Igsf9: (TS17, RNA in situ) PMID:11991715
- Impa1: (TS15, RNA in situ) PMID:38855924
- Insm1 (insulinoma-associated 1): (TS17, RNA in situ) PMID:33795231
- Ipmk: (TS13, RNA in situ) PMID:15939867; (TS15, RNA in situ) PMID:15939867
- Ippk (inositol 1,3,4,5,6-pentakisphosphate 2-kinase): (TS14, knock-in reporter) PMID:15939868
- Irf6: (TS14, RNA in situ) PMID:40113028
- Irx1: (TS19, RNA in situ) PMID:15789444; (TS15, RNA in situ) PMID:9486539; 1 more
- Irx2: (TS15, RNA in situ) PMID:9486539
- Irx3: (TS14, RNA in situ) PMID:9486539; (TS17, RNA in situ) PMID:12595239; 5 more
- Isl1: (TS16, immunohistochemistry) PMID:12062039; (TS15, immunohistochemistry) PMID:21763481; 27 more
- Isl2: (TS17, immunohistochemistry) PMID:28673820; (TS17, immunohistochemistry) PMID:12062039; 10 more
- Ism1: (TS15, RNA in situ) PMID:24675886
- Isyna1: (TS15, RNA in situ) PMID:38855924
- Itga4: (TS15, immunohistochemistry) PMID:7526952
- Itga6: (TS17, immunohistochemistry) PMID:7583004
- Itga7: (TS15, RNA in situ) PMID:9019241
- Itgb1: (TS15, immunohistochemistry) PMID:28340616
- Itpk1: (TS17, knock-in reporter) PMID:19482943
- Itpr1: (TS13, RNA in situ) PMID:9986730; (TS15, RNA in situ) PMID:9986730
- Jade1: (TS14, knock-in reporter) PMID:14612400
- Jag1: (TS19, immunohistochemistry) PMID:11960707; (TS17, RNA in situ) PMID:9187150; 2 more
- Jarid2: (TS15, RNA in situ) PMID:20059953; (TS17, RNA in situ) PMID:20059953; 1 more
- Jun: (TS14, RNA in situ) PMID:12798298; (TS13, RNA in situ) PMID:12798298
- Kat5: (TS15, RNA in situ) PMID:17517537; (TS16, RNA in situ) PMID:17517537
- Kat6a: (TS13, RNA in situ) PMID:25922517
- Kat8: (TS15, RNA in situ) PMID:17517537; (TS16, RNA in situ) PMID:17517537
- Katnb1: (TS15, knock-in reporter) PMID:28791777
- Kcne1: (TS13, knock-in reporter) PMID:12741710
- Kctd11: (TS13, RNA in situ) PMID:12186855; (TS16, RNA in situ) PMID:12186855; 2 more
- Kidins220: (TS19, RNA in situ) PMID:20059953
- Kif11: (TS17, knock-in reporter) PMID:18474226; (TS19, knock-in reporter) PMID:18474226
- Kif13a: (TS15, RNA in situ) PMID:11374900
- Kif3a: (TS15, immunohistochemistry) PMID:10330409
- Kirrel2: (TS19, RNA in situ) PMID:22205279; (TS17, RNA in situ) PMID:22205279; 1 more
- Kit (Kit proto-oncogene receptor tyrosine kinase): (TS18, RNA in situ) PMID:7536655; (TS13, RNA in situ) PMID:1699718; 5 more
- Kitl (kit ligand): (TS15, RNA in situ) PMID:1714375
- Klf7: (TS17, RNA in situ) PMID:21795538
- Kmt2c: (TS14, RNA in situ) PMID:16459028; (TS15, RNA in situ) PMID:16459028
- Kmt5b: (TS17, knock-in reporter) PMID:36897941
- Kndc1: (TS17, RNA in situ) PMID:16099729
- Kpna1 (karyopherin subunit alpha 1): (TS15, immunohistochemistry) PMID:18539113
- Kpna2: (TS15, immunohistochemistry) PMID:18539113
- Krit1: (TS17, RNA in situ) PMID:12204286; (TS19, RNA in situ) PMID:12204286
- Krt5: (TS17, immunohistochemistry) PMID:26690418
- Lama1: (TS19, immunohistochemistry) PMID:17676646
- Lbx1 (ladybird homeobox 1): (TS19, immunohistochemistry) PMID:12062039; (TS16, immunohistochemistry) PMID:12062039; 6 more
- Lck: (TS13, immunohistochemistry)
- Lef1: (TS17, immunohistochemistry) PMID:20006729; (TS14, immunohistochemistry) PMID:16892173
- Lefty1: (TS13, RNA in situ) PMID:10603343
- Lemd2: (TS17, knock-in reporter) PMID:25790465
- Lfng: (TS17, RNA in situ) PMID:9187150; (TS15, RNA in situ) PMID:11262239; 1 more
- Lhx1: (TS18, immunohistochemistry) PMID:12062039; (TS17, immunohistochemistry) PMID:12062039; 5 more
- Lhx2: (TS19, immunohistochemistry) PMID:12062039; (TS19, RNA in situ) PMID:10051612; 3 more
- Lhx3: (TS19, immunohistochemistry) PMID:17488627; (TS15, RNA in situ) PMID:7626792
- Lhx4: (TS17, RNA in situ) PMID:7913017; (TS19, RNA in situ) PMID:7913017; 1 more
- Lhx5: (TS19, immunohistochemistry) PMID:12062039; (TS17, immunohistochemistry) PMID:12062039; 1 more
- Lhx9: (TS19, immunohistochemistry) PMID:12062039
- Lifr: (TS13, RNA in situ) PMID:8843390; (TS15, knock-in reporter) PMID:7501019
- Lin28a: (TS15, RNA in situ) PMID:18077221; (TS15, RNA in situ) PMID:20179095; 11 more
- Lipg: (TS17, RNA in situ) PMID:15576837
- Llgl2: (TS19, immunohistochemistry) PMID:28369449; (TS14, immunohistochemistry) PMID:28369449
- Lmnb1: (TS17, RNA in situ) PMID:23166514
- Lmx1a: (TS15, RNA in situ) PMID:20059953; (TS19, RNA in situ) PMID:20059953; 1 more
- Lmx1b: (TS19, RNA in situ) PMID:15789444; (TS17, immunohistochemistry) PMID:12062039; 2 more
- Lonp2: (TS13, RNA in situ) PMID:17931718
- Lrba: (TS19, RNA in situ) PMID:19482073
- Lrp8: (TS19, RNA in situ) PMID:17045962
- Lrrk2: (TS17, RNA in situ) PMID:20403420
- Lrrn1: (TS17, RNA in situ) PMID:12923295; (TS13, RNA in situ) PMID:12923295
- Lrrtm1: (TS14, RNA in situ) PMID:16860615
- Lrrtm2: (TS17, RNA in situ) PMID:16860615
- Lrrtm3: (TS14, RNA in situ) PMID:16860615; (TS16, RNA in situ) PMID:16860615
- Lrrtm4: (TS18, RNA in situ) PMID:16860615; (TS17, RNA in situ) PMID:16860615; 1 more
- Ltbp1: (TS13, immunohistochemistry) PMID:9931372
- Ltbp3: (TS14, RNA in situ) PMID:7730318
- Ly6h: (TS17, RNA in situ) PMID:16236524
- Lyn: (TS13, immunohistochemistry)
- Lypd1: (TS19, RNA in situ) PMID:16236524; (TS17, RNA in situ) PMID:16236524
- Lztr1: (TS13, RNA in situ) PMID:14613977
- Mab21l1: (TS19, RNA in situ) PMID:19482073
- Mab21l2: (TS16, RNA in situ) PMID:10495284; (TS19, RNA in situ) PMID:19482073; 1 more
- Mafa (MAF bZIP transcription factor A): (TS17, knock-in reporter) PMID:20213756; (TS16, knock-in reporter) PMID:20213756
- Mafb: (TS15, RNA in situ) PMID:20059953; (TS17, RNA in situ) PMID:20059953
- Mafg: (TS12, RNA in situ) PMID:11025215
- Maged1: (TS19, RNA in situ) PMID:20059953; (TS16, RT-PCR) PMID:12204258
- Magel2: (TS17, RNA in situ) PMID:10915770
- Magi2: (TS15, RNA in situ) PMID:14529612
- Maml1: (TS15, RNA in situ) PMID:12370315
- Maml2: (TS19, RNA in situ) PMID:12370315; (TS15, RNA in situ) PMID:12370315
- Maml3: (TS15, RNA in situ) PMID:17362910; (TS13, RNA in situ) PMID:17362910
- Map1lc3a: (TS19, RNA in situ) PMID:18069693
- Map1lc3b: (TS19, RNA in situ) PMID:18069693
- Map2: (TS15, immunohistochemistry) PMID:18539113; (TS17, immunohistochemistry) PMID:9486805
- Map3k12: (TS19, RNA in situ) PMID:20059953
- Map3k4: (TS14, RNA in situ) PMID:15731347
- Map7: (TS15, RNA in situ) PMID:9745708
- Mapk8ip1: (TS19, RNA in situ) PMID:20059953
- Mbtps1: (TS15, RNA in situ) PMID:25652402; (TS19, RNA in situ) PMID:25652402; 2 more
- Mcc: (TS15, knock-in reporter) PMID:22016184; (TS17, knock-in reporter) PMID:22016184
- Mcm2: (TS19, RNA in situ) PMID:20059953; (TS15, RNA in situ) PMID:20059953
- Mcm3: (TS19, RNA in situ) PMID:20059953
- Mcm7: (TS19, RNA in situ) PMID:20059953
- Mcts2: (TS15, RNA in situ) PMID:24063864
- Mdfi: (TS19, RNA in situ) PMID:8797820
- Mdk: (TS15, immunohistochemistry) PMID:7867507
- Mecp2: (TS15, RNA in situ) PMID:15780747; (TS18, RNA in situ) PMID:15780747; 1 more
- Mef2d: (TS15, RNA in situ) PMID:8614558; (TS19, RNA in situ) PMID:8614558
- Meis1: (TS17, knock-in reporter) PMID:25363539
- Meis2: (TS13, immunohistochemistry) PMID:34124068; (TS19, RNA in situ) PMID:20059953; 2 more
- Meis3: (TS19, RNA in situ) PMID:20059953; (TS17, RNA in situ) PMID:20059953
- Meox2: (TS15, RNA in situ) PMID:9118475
- Mest (mesoderm specific transcript): (TS15, RNA in situ); (TS15, RNA in situ) PMID:7550314
- Met (met proto-oncogene, receptor tyrosine kinase): (TS19, RNA in situ) PMID:8633043
- Mfng: (TS14, RNA in situ) PMID:9187150; (TS17, RNA in situ) PMID:9187150
- Mga: (TS13, knock-in reporter) PMID:29066359; (TS17, knock-in reporter) PMID:29066359; 1 more
- Mif: (TS17, RNA in situ) PMID:10473131; (TS13, RNA in situ) PMID:10473131; 2 more
- Mir103-1: (TS15, RNA in situ) PMID:20558326; (TS17, RNA in situ) PMID:20558326
- Mir103-2 (microRNA 103-2): (TS17, RNA in situ) PMID:20558326; (TS15, RNA in situ) PMID:20558326
- Mir107: (TS17, RNA in situ) PMID:20558326; (TS15, RNA in situ) PMID:20558326
- Mir130a: (TS17, RNA in situ) PMID:20558326; (TS15, RNA in situ) PMID:20558326
- Mir130b: (TS17, RNA in situ) PMID:20558326; (TS15, RNA in situ) PMID:20558326
- Mir182 (microRNA 182): (TS19, RNA in situ) PMID:19602392
- Mir183: (TS19, RNA in situ) PMID:19602392
- Mir214: (TS17, RNA in situ) PMID:20534588; (TS15, RNA in situ) PMID:19818710
- Mir27b: (TS17, RNA in situ) PMID:19666532
- Mir370: (TS19, RNA in situ) PMID:23399934
- Mir96: (TS19, RNA in situ) PMID:19602392
- Mirg: (TS15, RNA in situ) PMID:22033866
- Mki67: (TS17, immunohistochemistry) PMID:28340616; (TS17, immunohistochemistry) PMID:19795512; 6 more
- Mkrn1: (TS17, RNA in situ) PMID:22260730
- Mkx: (TS19, RNA in situ) PMID:16824806
- Mllt3: (TS17, RNA in situ) PMID:20059953; (TS15, RNA in situ) PMID:20059953; 1 more
- Mmaa (methylmalonic aciduria (cobalamin deficiency) type A): (TS17, RNA in situ) PMID:23022071
- Mmab: (TS17, RNA in situ) PMID:23022071
- Mmachc: (TS19, RNA in situ) PMID:21536470
- Mmadhc: (TS19, RNA in situ) PMID:21536470
- Mmp17: (TS13, knock-in reporter) PMID:28926609
- Mmut: (TS17, RNA in situ) PMID:23022071
- Mnx1: (TS17, immunohistochemistry) PMID:32129762; (TS17, immunohistochemistry) PMID:17488627; 5 more
- Mrpl40: (TS17, RNA in situ) PMID:9790763; (TS15, RNA in situ) PMID:9790763
- Msi1: (TS17, immunohistochemistry) PMID:8660864
- Msi2: (TS17, RNA in situ) PMID:12923295; (TS19, RNA in situ) PMID:12923295
- Msr1: (TS17, immunohistochemistry) PMID:15580571
- Msx1: (TS15, knock-in reporter) PMID:9256350; (TS19, immunohistochemistry) PMID:16357211; 22 more
- Msx2: (TS15, RNA in situ) PMID:20059953; (TS15, RNA in situ) PMID:9111364; 17 more
- Msx3: (TS19, RNA in situ) PMID:16364898; (TS19, RNA in situ) PMID:20059953; 8 more
- Mterf4: (TS19, RNA in situ) PMID:22214595
- Mtf2: (TS13, RNA in situ) PMID:17266133
- Mthfd1: (TS15, RNA in situ) PMID:15342116; (TS15, immunohistochemistry) PMID:17111379; 1 more
- Mthfd1l: (TS17, knock-in reporter) PMID:23267094; (TS19, knock-in reporter) PMID:23267094; 1 more
- Mthfd2: (TS15, RNA in situ) PMID:15342116
- Mthfd2l: (TS15, RNA in situ) PMID:24733394; (TS17, RNA in situ) PMID:24733394; 1 more
- Mtrr: (TS15, knock-in reporter) PMID:17369066
- Mtus2: (TS17, RNA in situ) PMID:19806667; (TS19, RNA in situ) PMID:19806667
- Mxd1 (MAX dimerization protein 1): (TS19, RNA in situ) PMID:8521822
- Mxd3: (TS17, RNA in situ) PMID:20059953; (TS15, RNA in situ) PMID:20059953; 1 more
- Mxd4: (TS15, RNA in situ) PMID:20059953; (TS19, RNA in situ) PMID:8521822
- Mxi1: (TS19, RNA in situ) PMID:8521822
- Mybbp1a: (TS19, RNA in situ) PMID:20059953
- Mybl1: (TS16, RNA in situ) PMID:8570177
- Mybl2: (TS15, RNA in situ) PMID:20059953; (TS17, RNA in situ) PMID:20059953; 1 more
- Myc: (TS15, RNA in situ) PMID:30642836; (TS19, RNA in situ) PMID:8521822
- Mycl: (TS15, RNA in situ) PMID:8657155; (TS15, RNA in situ) PMID:20059953
- Mycn: (TS15, RNA in situ) PMID:8404543; (TS15, RNA in situ); 5 more
- Myh10: (TS14, immunohistochemistry) PMID:9842715
- Myh9: (TS14, immunohistochemistry) PMID:9842715
- Myof: (TS15, immunohistochemistry) PMID:26884322
- Myog: (TS19, RNA in situ) PMID:15520282; (TS15, RNA in situ) PMID:15520282
- Naip1: (TS17, RNA in situ) PMID:11930148; (TS15, RNA in situ) PMID:11930148
- Nat1: (TS15, immunohistochemistry) PMID:9839355; (TS19, immunohistochemistry) PMID:9839355
- Nat2: (TS15, immunohistochemistry) PMID:9839355; (TS19, immunohistochemistry) PMID:9839355
- Nbas: (TS19, immunohistochemistry) PMID:29929043
- Nbea: (TS19, RNA in situ) PMID:19482073
- Ncam1: (TS13, immunohistochemistry) PMID:8330525; (TS13, immunohistochemistry) PMID:1821845; 11 more
- Nck1: (TS13, knock-in reporter) PMID:12808099
- Nck2: (TS13, knock-in reporter) PMID:12808099
- Ncor2: (TS14, RNA in situ) PMID:10097068
- Ndn: (TS19, RNA in situ) PMID:20059953
- Ndrg1: (TS17, RNA in situ) PMID:24788519
- Nedd9: (TS13, RNA in situ) PMID:25120220; (TS19, RNA in situ) PMID:25120220; 6 more
- Nefh: (TS17, immunohistochemistry) PMID:8951795
- Nefl: (TS17, RNA in situ) PMID:12620991
- Nefm: (TS19, immunohistochemistry) PMID:7956838; (TS14, immunohistochemistry) PMID:11830568; 1 more
- Nes (nestin): (TS15, immunohistochemistry) PMID:19777589; (TS15, immunohistochemistry) PMID:18282814; 12 more
- Neurod1 (neurogenic differentiation 1): (TS17, immunohistochemistry) PMID:31634536
- Neurog1 (neurogenin 1): (TS19, RNA in situ) PMID:15223348; (TS19, RNA in situ) PMID:20059953; 2 more
- Neurog2: (TS13, RNA in situ) PMID:9000438; (TS19, RNA in situ) PMID:11203697; 5 more
- Neurog3: (TS14, RNA in situ) PMID:9000438; (TS17, RNA in situ) PMID:9000438
- Nf1: (TS19, RNA in situ) PMID:9778496
- Nf2: (TS13, RNA in situ) PMID:16894610
- Nfe2l1: (TS14, RNA in situ) PMID:11025215
- Nfia: (TS17, RNA in situ) PMID:9056636; (TS19, RNA in situ) PMID:9056636; 1 more
- Nfib: (TS19, RNA in situ) PMID:20059953; (TS19, RNA in situ) PMID:9056636
- Nfic (nuclear factor I/C): (TS19, RNA in situ) PMID:9056636
- Nfix: (TS19, RNA in situ) PMID:9056636
- Ngfr: (TS15, immunohistochemistry) PMID:8982156
- Nhlh1: (TS15, RNA in situ) PMID:10079519; (TS15, RNA in situ) PMID:11401431; 1 more
- Nhlh2: (TS15, RNA in situ) PMID:19777589; (TS15, RNA in situ) PMID:20059953; 3 more
- Nhs: (TS17, knock-in reporter) PMID:14564667; (TS15, knock-in reporter) PMID:14564667
- Nkx1-2: (TS17, RNA in situ) PMID:7669696; (TS17, RNA in situ) PMID:27453501; 7 more
- Nkx2-2: (TS17, immunohistochemistry) PMID:24401371; (TS17, immunohistochemistry) PMID:34351410; 35 more
- Nkx2-9: (TS13, RNA in situ) PMID:9545546; (TS12, RNA in situ) PMID:9545546; 3 more
- Nkx6-1: (TS13, RNA in situ) PMID:15652703; (TS13, immunohistochemistry) PMID:23332756; 12 more
- Nme1: (TS17, RNA in situ) PMID:16082520
- Nog (noggin): (TS13, RNA in situ) PMID:18003744; (TS13, RNA in situ) PMID:9585504; 14 more
- Nop2: (TS19, RNA in situ) PMID:20059953
- Notch1: (TS16, immunohistochemistry) PMID:33892704; (TS15, RNA in situ) PMID:17685488; 7 more
- Notch2: (TS15, RNA in situ) PMID:8645602
- Notch3: (TS15, RNA in situ) PMID:8645602
- Npas3: (TS15, RNA in situ) PMID:10534623; (TS19, RNA in situ) PMID:10534623; 1 more
- Npm1: (TS17, immunohistochemistry) PMID:19273598
- Npm3: (TS17, RT-PCR) PMID:38280229
- Nr2c2: (TS14, RNA in situ) PMID:9006963; (TS18, RNA in situ) PMID:9006963
- Nr2f1: (TS19, RNA in situ) PMID:7947324
- Nr2f2: (TS19, RNA in situ) PMID:7947324
- Nr2f6: (TS15, RNA in situ) PMID:20059953; (TS17, RNA in situ) PMID:20059953; 1 more
- Nr6a1: (TS17, RNA in situ) PMID:9323461; (TS13, RNA in situ) PMID:9323461; 1 more
- Nrarp: (TS17, RNA in situ) PMID:20059953; (TS15, RNA in situ) PMID:20059953; 1 more
- Nrg1: (TS15, RNA in situ) PMID:9362461; (TS14, RNA in situ) PMID:9342050; 1 more
- Nrp2: (TS14, RNA in situ) PMID:17443771; (TS13, RNA in situ) PMID:17443771
- Nsa2: (TS14, RNA in situ) PMID:14613977; (TS13, RNA in situ) PMID:14613977
- Nsdhl: (TS13, immunohistochemistry) PMID:19631568; (TS17, immunohistochemistry) PMID:19631568
- Nsun2: (TS13, RNA in situ) PMID:23816522; (TS15, RNA in situ) PMID:23816522; 1 more
- Nsun3: (TS17, RNA in situ) PMID:23816522; (TS15, RNA in situ) PMID:23816522
- Nsun4: (TS17, RNA in situ) PMID:23816522; (TS15, RNA in situ) PMID:23816522; 1 more
- Nsun5: (TS17, RNA in situ) PMID:23816522; (TS15, RNA in situ) PMID:23816522
- Nsun6: (TS13, RNA in situ) PMID:23816522; (TS17, RNA in situ) PMID:23816522
- Nsun7 (NOL1/NOP2/Sun domain family, member 7): (TS17, RNA in situ) PMID:23816522; (TS13, RNA in situ) PMID:23816522
- Ntn1: (TS15, RNA in situ) PMID:8978605; (TS15, knock-in reporter) PMID:40578544; 2 more
- Ntrk2: (TS14, RT-PCR) PMID:12798291
- Ntrk3: (TS15, RNA in situ) PMID:8223273; (TS19, RNA in situ) PMID:8223273; 1 more
- Nup107: (TS15, immunohistochemistry) PMID:18539113
- Nup133: (TS13, knock-in reporter) PMID:18539113; (TS15, knock-in reporter) PMID:18539113; 3 more
- Nup153: (TS15, immunohistochemistry) PMID:18539113
- Nup50 (nucleoporin 50): (TS13, knock-in reporter) PMID:10891500
- Olfm1: (TS16, RNA in situ) PMID:12385760
- Olfml3: (TS13, knock-in reporter) PMID:16172977; (TS17, knock-in reporter) PMID:16172977; 1 more
- Olig1: (TS15, RNA in situ) PMID:25778822; (TS14, RNA in situ) PMID:10719888; 1 more
- Olig2: (TS15, RNA in situ) PMID:25778822; (TS17, RNA in situ) PMID:10719888; 17 more
- Olig3: (TS19, immunohistochemistry) PMID:11960707; (TS15, knock-in reporter) PMID:16145668; 6 more
- Onecut2: (TS17, RNA in situ) PMID:12971999; (TS15, RNA in situ) PMID:12971999
- Ophn1: (TS17, RNA in situ) PMID:12932438
- Or52e19b: (TS17, immunohistochemistry) PMID:26116001; (TS15, immunohistochemistry) PMID:26116001
- Osbpl5 (oxysterol binding protein-like 5): (TS12, RNA in situ) PMID:22008794; (TS14, RNA in situ) PMID:22008794
- Otx2: (TS15, RNA in situ) PMID:9374391; (TS12, RNA in situ) PMID:9466889
- P3h2 (prolyl 3-hydroxylase 2): (TS17, RNA in situ) PMID:18798549
- Pafah1b1: (TS13, knock-in reporter) PMID:13129914; (TS17, knock-in reporter) PMID:13129914
- Panx1: (TS15, RNA in situ) PMID:26453396; (TS17, RNA in situ) PMID:26453396
- Pard3: (TS19, immunohistochemistry) PMID:28369449; (TS14, immunohistochemistry) PMID:28369449
- Pax2: (TS15, RNA in situ) PMID:10536237; (TS15, RNA in situ) PMID:7577673; 4 more
- Pax3: (TS14, knock-in reporter) PMID:18672055; (TS19, immunohistochemistry) PMID:34351410; 54 more
- Pax5: (TS19, RNA in situ) PMID:1283313
- Pax6: (TS19, immunohistochemistry) PMID:16357211; (TS19, immunohistochemistry) PMID:17488627; 44 more
- Pax7: (TS17, RNA in situ) PMID:1982921; (TS17, RNA in situ) PMID:10079229; 16 more
- Pax8: (TS19, RNA in situ) PMID:1723950
- Pbx1: (TS19, RNA in situ) PMID:20059953; (TS15, RNA in situ) PMID:20059953; 2 more
- Pcna: (TS17, immunohistochemistry) PMID:9806916; (TS17, immunohistochemistry) PMID:8660864; 1 more
- Pcnt: (TS16, RNA in situ) PMID:16534625
- Pcsk1: (TS18, immunohistochemistry) PMID:15018810; (TS14, immunohistochemistry) PMID:15018810
- Pcsk1n: (TS18, immunohistochemistry) PMID:15018810; (TS14, immunohistochemistry) PMID:15018810
- Pde4d: (TS15, RNA in situ) PMID:24220334; (TS19, RNA in situ) PMID:24220334
- Pdgfra: (TS15, RNA in situ) PMID:1322269
- Pdlim1: (TS19, RNA in situ) PMID:20059953
- Pdpn: (TS19, immunohistochemistry) PMID:25908104
- Pea15a: (TS19, RNA in situ) PMID:11210189; (TS15, RNA in situ) PMID:11401431
- Peli1: (TS17, RNA in situ) PMID:18798549
- Peli2: (TS17, RNA in situ) PMID:18798549
- Phf20: (TS17, knock-in reporter) PMID:22072714
- Phf6: (TS15, RNA in situ) PMID:17698420
- Phox2a: (TS19, immunohistochemistry) PMID:8922421
- Phox2b: (TS17, RNA in situ) PMID:20059953; (TS19, RNA in situ) PMID:20059953; 1 more
- Pias2: (TS17, RNA in situ) PMID:9256341
- Pias4: (TS13, RNA in situ) PMID:10854042; (TS19, RNA in situ) PMID:10854042
- Pimreg: (TS19, RNA in situ) PMID:19383357; (TS17, RNA in situ) PMID:19383357; 1 more
- Pitrm1 (pitrilysin metallepetidase 1): (TS15, RNA in situ) PMID:19877269; (TS17, RNA in situ) PMID:19877269
- Pkd1: (TS17, RNA in situ) PMID:10213389; (TS15, RNA in situ) PMID:10213389

Structure: neural tube
Identifier: EMAPA:16164
Parent terms: part of future spinal cord
Child terms with annotated genes: neural tube floor plate (156); neural tube lateral wall (363); neural lumen (2); neural tube roof plate (79); tail neural tube (62)
